clathrin coat of coated pit
Candida tropicalis MYA-3404, Gene Ontology annotations

The coat found on coated pits and the coated vesicles derived from coated pits; comprises clathrin and the AP-2 adaptor complex.

Identifier: GO:0030132
Parent terms: is a clathrin coat; is a plasma membrane protein complex; part of clathrin-coated pit
Aspect: cellular component
Evidence codes: IEA electronic annotation

Genes annotated directly (3):
- APM4 (Apm4p): part of, IEA
- CHC1 (clathrin heavy chain): part of, IEA
- CLC1 (Clc1p): part of, IEA
